# protein-disulfide reductase [NAD(P)H] activity

Organism: Gallus gallus
Source: Gene Ontology annotations
Aspect: molecular function
Evidence codes: IEA electronic annotation

Catalysis of the reaction: protein-dithiol + NAD(P)+ = protein-disulfide + NAD(P)H + H+.

Genes annotated directly (2):
- NXN (nucleoredoxin): enables, IEA
- TXNDC17 (thioredoxin domain containing 17): enables, IEA

Further genes annotated to more specific terms (4):
- SELENOT (selenoprotein T)
- TXNRD1 (thioredoxin reductase 1)
- TXNRD2 (thioredoxin reductase 2)
- TXNRD3 (thioredoxin reductase 3)

Identifier: GO:0047134
Synonyms: protein disulfide reductase (NAD(P)H) activity; protein-disulfide reductase (NAD(P)) activity
Parent terms: is a protein-disulfide reductase activity; is a oxidoreductase activity, acting on a sulfur group of donors, NAD(P) as acceptor
Child terms with annotated genes: thioredoxin-disulfide reductase (NADPH) activity (5)
